Organism: Homo sapiens
Source: Harmonizome dataset BioGPS Cell Line Gene Expression Profiles
Set type: cell line
Association: gene-cell line associations by differential expression of gene across cell lines
Measurement: gene expression by microarray

High expression (566):
TNK2, XDH, KRT23, KRT20, CST6, CEACAM6, PSCA, ARL14, MST1R, SCEL, TGM2, MALL, PCDH1, WFDC2, CLIC5, TMC5, ST6GALNAC5, DTX4, OVOL1, FUT4, ALG12, APOL6, MUC4, DHRS9, MUC5AC,
TACSTD2, CHST4, SPTLC2, SENP2, CCDC85C, THEM6, MINDY2, LMAN2L, CAPN1, CNOT6, MPRIP, PLAAT4, RASA1, ITPRID2, INSIG2, BCL2L1, NFE2L3, HMMR, SAV1, FAF2, PAK2, LASP1, BRD1, FAM3C, SKAP2,
POLR1F, NDC80, CDC25C, RAB11FIP1, VGLL1, INF2, CMTM6, MYL12B, PTTG1IP, TUG1, DGCR2, ARAP2, EHD1, RALBP1, FBXW10B, EXPH5, SLCO1B3, HSP90AA1, CPLANE2, VILL, BAIAP3, B3GNT3, TTC9, RARRES1, RPH3AL,
LCN2, PGCKA1, C1orf116, TRAIP, PLAC8, PPL, HYAL1, POLM, KCNMB1, CTDSPL, AGAP1, OSBPL3, ITGB4, YY1, FLNB, SNAP29, WIPF2, SCNN1A, TOP2A, PPP2CA, HSPG2, MILR1, MEAK7, CALB1, DOCK9,
DUSP14, HYAL2, AZIN1, SEC62, EGFR, PLAT, ECT2, GCA, TGFA, EZR, SMC4, FAM111A, ZBED4, ALDH1A3, GALNT3, RASSF7, DCUN1D1, CLIP4, ARMC1, STS, TRABD, CDC50B, SLC20A2, MYO5C, PTPRJ,
BANK1, CEACAM5, EFNA5, TMPRSS4, SLC44A4, ALPK3, VIPR1, TNS4, SPOCK2, BATF, KRT13, CLDN9, LY6D, CLDN10, P2RY2, ADRB2, SLC16A5, ADAP1, SLC22A5, SH2D3A, MTMR8, ZNF165, SP1, KIAA0040, PRDM14,
AFDN, PADI1, GPRC5C, JPT2, CTNND1, CAB39, ACTL6A, DIAPH1, ARHGAP26, SLCO3A1, RPL19, LSR, TNFRSF21, EREG, TOB2, LARP1, RPE, PRKAB1, KAT6A, CYCS, NF1, FGF17, TST, KCNK5, DLG1,
PKP4, TFRC, CDK12, PTK6, REEP5, TRIM25, B4GALT5, TRAPPC9, TCF20, NPEPPS, CNKSR1, BCL2L2, GULP1, EMP1, SLC66A1, TNFAIP2, SERPINB9, COBL, IL20RA, EVPL, PDE9A, HS3ST1, ZBED2, KLK11, DEFB1,
ITGB2, TNFSF13, EDAR, PKP2, CNNM4, COL13A1, ESRP1, TJP3, S100A9, LRP5, PES1, RAPGEF5, ADH1C, SIGIRR, CRELD2, NCBP2, TCF7L2, ITGA6, MYO1D, CEP192, MYH14, ELF3, PDCD6IP, MAP3K5, ST14,
CDS1, KIF20A, ERLIN2, FNTA, PLEC, EPS8L2, VPS8, KIF18A, PEG10, POMT2, SPRY1, FOXN2, GPR87, WWC1, MAT2B, LRRC61, SQLE, ELOVL6, PLPBP, SCRIB, ERBB2, SCRN1, EPCAM, GALNT14, DNAJB1,
TMEM63A, NCOA2, EPHA1, FUT3, RNASE1, PRSS22, TFF2, EPS8L1, TSPAN1, VTCN1, TNFSF18, EEF2KMT, BDKRB2, EHF, S100P, RPA3, SNORA21, LY75, BIRC3, PKP3, TMX2, CDCP1, CHMP2B, MYD88, TGFBR2,
EIF4A2, ERO1A, RAC1, LDLR, SLC25A24, UBE2E3, C22orf46P, CARD14, SHB, TMOD3, EBAG9, TPX2, TOP6BL, ASAP2, IHH, PHACTR2, KPNA2, NPM1, CD46, FBXL2, LPIN2, ZDHHC18, SUN1, MAGEF1, MCFD2,
ATG7, TBC1D2, MRPL40, EFR3A, KLHL36, HYAL3, CLDN4, ANO1, ALOX5, NCF2, CYB5R2, GPR39, PPP2R2B, ATP2C2, RTP4, LGALS9, MEIS1, LTBP3, GORASP1, CDC42EP2, ADORA2B, SF3A1, SEMA3A, F2RL1, MYRF,
HRH1, FERMT1, SAR1B, GLYR1, CAPRIN1, CDK13, PSMG2, ZDHHC7, VAPA, DEPDC1, STK39, UGT8, KIF15, MRPL15, MED1, MET, CNNM3, MYL12A, ABHD11, EML4, ERMP1, ACVR2A, IL15RA, FAM86B1, KLF4,
RHBDF1, ABCC1, MCCC1, ENDOD1, IVD, XPO1, BLCAP, GATA4, MAPKAPK3, QTRT2, PLXNB2, FXYD5, APOL1, APLP2, IRS1, INPP4A, SPINT1, TBL1XR1, MTCL1, CHKA, NUBPL, F3, LRRC20, PPARG, GCNT3,
FGFBP1, CST2, EPN3, ALDH1L1, PAK6, GJB3, LYZ, KLK10, CLDN7, KLK6, SIRPB1, ARPC2, CTBP2, FAM86C1P, LPP, CDK18, PDCD10, GSPT1, SSH3, GSDMB, BZW2, TEFM, SRCAP, ENPP4, ATP11B,
LAMA5, ALDH3B1, SPAG1, STK3, AREG, SORL1, RTL10, ARL6IP1, OCLN, AMELY, DAAM1, SUZ12, MAPK9, PIGF, NDFIP1, MFSD6, CLDN1, VAPB, ANXA1, E2F4, SYT17, ASPH, KPNA4, CREBBP, METTL4,
SMAD3, NEK4, ZNF185, DGLUCY, NUP98, RAD21, GGNBP2, CKAP5, TMEM185B, IFT140, ACSL5, SLC2A4RG, MUL1, SLC67A2, GALNT12, RBMS2, FZD5, SLPI, F11R, LAMC2, PRKCI, SENP5, USP6NL, UBE2D2, MACROH2A1,
RFC4, MAML1, PALS1, TCN1, CLMN, PLBD1, FUT1, TRIM29, PRSS8, OASL, PRSS21, BIK, ALDH3A1, XK, HPSE, C3orf52, CEACAM1, HOOK2, SERTAD2, BAG4, RAC2, S100A14, KRT19, IKBKB, ITCH,
PIK3CA, TMF1, CALB2, LITAF, FBXL18, IL18, FZD6, CTAGE9, AGO2, IQCE, TJP1, GIPC1, ZDHHC3, PUM2, NTAQ1, PAPOLA, RPAP1, PPP1R13L, FRMD4B, SPATS2L, COQ2, AURKA, HMGA1, MYO6, KCNK1,
ASXL2, RRS1, EPB41L1, SELENOT, HBEGF, ZMIZ2, BSPRY, MPZL2, PLEKHG3, ATP13A3, KLHL3, PXMP4, SLC29A3, KCNQ1, AMT, MMP7, AGR2, ITGB6, THBD, GPX3, TFF1, GPR35, SPRR3, GPX2, IFI27,
TNFRSF1B, GRB7, ESRP2, TSEN2, GNB1L, SLC37A1, VPS13D, AP2B1, SMTN, MSX2, OSGIN2, GNE, SLC4A1, RANGAP1, ACSL3, SAMD9, PITPNB, GCNT4, SLC52A2, MUC1, RPS6KA5, NRIP1, PPIA, CWC25, NDUFB5,
SPAG16, RNF141, TMED7, WWP1, ETF1, RPS3, HSPD1, DENND3, PODXL, MAP4K2, CDC42EP4, IFRD2, SEC14L2, ERI2, RBM47, PSEN1

Low expression (522):
C9orf78 AMPD2 PSMB4 DEDD UFSP2 UFC1 CRYZ MXRA5 LRRC23 SLC25A14 CD96 TOR1A AP4M1 SLC11A2 COPG1 INPP5E NDUFB11 WDR70 ATP5MC2 LAGE3 SAP30 CUTA YAF2 PEX1 ANG
CDKN2AIP SLC66A3 POMT1 PTK7 MAGED2 CRYL1 ERI3 FBXO34 PEMT CTSS FRG1 CIZ1 SLCO2A1 NDUFB2 TXNL4A LDHB SEM1 ZNF3 NVL RCBTB2 TBCE XYLT1 ABCB1 PIK3C3 ATG14
BRAP RINT1 KIR2DS3 MAN2A2 MARK1 APPBP2 DXO PPOX GLUD2 ZFP64 TESK1 PIN1P1 RNF138 PRAF2 EXOC2 SRPK2 EEF2 RAB29 MORF4L2 PHOX2A BSDC1 SCRN3 SEC16A SLC39A6 TRMT2B
ZBED1 CTBP1 SUB1 TNKS HPF1 ZNF253 OR7A5 SCNM1 ZNF268 RNF187 BHMT2 LSM7 KDM6B LPGAT1 NDUFS2 ATP6V1G2 PFDN5 USP22 NONO KIF5A TRIM37 NXT2 IDH3G CDK9 CBLL1
MEAF6 WDR45 SCAND1 GID4 P3H1 BNIP3 BCL7A KCTD7 MYL6B AGA ZNF75D ACSL1 RASSF4 TYK2 BPGM BMP2K OR1F1 DLK1 BLTP3B PPP2R3B RNFT1 ZNF573 PI4KB REEP4 GPR63
SLITRK5 ETFDH PMF1 ABCB8 APBB1 ZNF324 ATP5F1A CLK2 ZNF74 TUBA1A ACAT1 ZMYM4 ZNF394 CPQ MARCHF2 MMP8 CMC4 IFT20 PABPC4 RAB3D XPO7 ENTREP3 DPYSL2 WDR13 SKIC2
DGKG KLHL20 C9orf40 DROSHA TWNK KLHL25 STT3A PDCD5 HOXD1 TBCB TARS2 SOX12 TARS1 CDIP1 PHF21A CCNH ZSWIM8 SLC30A5 BMAL1 NDRG3 TBK1 WNT1 CDK5 ATP6V1F WWC3
ZNF271P CNPY2 GLUD1 CRCP EIF2B3 ATP5MF PTBP2 F2RL2 NDUFA1 S100A12 NAA38 HDGFL3 ATG4A CPB2 IRF2BP1 TXNL1 TIPRL CACNG1 ATF6 RPL17 NENF UBL4A INTS13 CARD8 ATP13A1
CD48 PRDM4 HLX BCAS4 SARAF SLC16A1 POLR2I SS18 IREB2 VPS35L CLASP1 COL6A3 PTGER1 KCNE4 NTNG1 TOPORS IFT70A CUEDC2 FAP CTNNA3 RPS27L NOL8 PIGN BBIP1 TP53
TLK2 MYOZ3 UPF3A AGK SMAD2 C1orf50 EMD ANTXR1 ALKBH4 DDX49 RBBP5 RPS4X ACTR6 ACACB POLR2J RPS6 CHKB BUD31 FNDC3A BRWD1 CUL1 TBC1D13 CLN8 DCTN2 GNPTAB
DPY19L2P2 ASB13 NARS1 DENND4C MAPRE2 PSIP1 MED14 OR7A17 ZNF124 TIMM22 ME2 CBR4 INTS7 KLHL27 MADCAM1 ZMAT5 ARL2 UBE2M RWDD1 FECH PCDH17 NDOR1 BORCS6 UROD ARL2BP
RBM28 ZBTB48 DLST PYROXD1 PPM1D WDR19 DYNC2LI1 NUBP2 CAPZA2 VAMP4 CHD1L PPIB IFT56 ARL3 SLC25A4 PARK7 CHST10 BSN RRAGA NAP1L2 TTLL7 ZKSCAN8 CDH16 TMEFF1 RTCA
NAP1L1 ATP2B2 ALDH18A1 WSB1 MPP1 SNAP25 TPMT SERPINB7 PHF14 ZNF813 ELP3 MAK16 ADNP2 TPGS2 MMP9 ELAVL4 HEMK2 ZFP30 HSD17B6 ARMCX6 INPP5B NFATC1 CTSK ZNF273 TEX28
VPS33A NUDT3 RBM48 SMCP KIF16B CTNNB1 KCNG1 RIC8B ZNF281 RIOK2 PPFIA4 HLF QTRT1 PKIG RMC1 PCDHGA3 SAFB AIPL1 TMEM231 RHOQ IRGQ ZNF345 HDDC2 SCAMP3 POLR1C
EIF1 HDAC5 DPM2 TRHR AACS CACNA2D3 NETO2 ADGRA2 DOP1A LRRC41 SARDH ZNF184 RPAIN LRFN3 EVC CILK1 PDCD4 HSD17B10 MGP MAN2B1 KLHL2 GUCA1B RAD52 ST3GAL4 CCDC81
FOXL2 SIGLEC9 TWIST1 AASS MAPKBP1 H2BC8 LRP2BP ZNF614 NOC4L PFDN6 AP2S1 BEST1 MDFIC GIT2 BBS7 MANBA UBE2A USP16 C1QBP ZFX DPM3 HMGN4 TRMT1L KBTBD4 PEBP1
FGF5 TSPAN12 CAPN3 LAMTOR2 AGPAT4 PRKD3 SEC31B MKLN1 RAB36 CD33 BLMH KLHL4 ENPP1 IL7 ZNF24 STOM DCTN6 TTC33 KLHL18 ZNF528 SLC39A14 BMP1 PPP2CB HIGD1B STX16
ZBTB17 C4BPA WDR7 DHX40 EIF5A MATCAP2 HK1 GPR161 MTMR9 PIAS2 PGAP1 CDKAL1 SSR4 SCD5 CRADD PDCL DRD5 GGPS1 SLC46A3 HERPUD1 POMGNT1 MDH2 TCTN2 MICU1 ADAMTS12
CHMP7 TMPRSS5 TLR3 TBC1D30 PPIP5K2 EEA1 WDR47 LEPROTL1 MAN1B1 NDUFS7 CNOT7 CLIP3 CD244 BTN2A2 DPH5 ECPAS MAP1B GDF11 GCNT1 PFN1 FHOD3 LOC730101 ABCB7 ITGA7 SEC61B
ELAVL2 ARID5B ZNF428 PMPCB SRR TEC TRIM36 NRDE2 ATP6V0A1 MYL4 GSTK1 EIF2S3 HSF2 SMA4 CXCL10 BMP7 SLC35D1 PITX2 PDLIM3 LHX3 SSR2 IMPDH1 PSMD4 TXLNA GATAD2A
TRIM52 SOD2 NT5M SND1 GCC1 MYOM2 ISCU EYA4 TMEM168 GNAS ANAPC5 ZNF112 SPG21 SPART ELAPOR1 CDK17 UAP1 SCAMP1 MLLT11 SERPINB8 MARS1 RASA4

Gene set: OVCAR5
